Organism: Mus musculus
Source: Enrichr library Azimuth 2023
Set type: marker genes of a cell type
Resource: https://azimuth.hubmapconsortium.org/

Genes (9):
- Crip1 (cysteine-rich protein 1)
- Map3k7cl (Map3k7 C-terminal like)
- Tbx2 (T-box 2)
- Tagln (transgelin)
- Or51e1 (olfactory receptor family 51 subfamily E member 1)
- Pdlim3 (PDZ and LIM domain 3)
- Myh11 (myosin, heavy polypeptide 11, smooth muscle)
- Gm6249 (predicted gene 6249)
- Ephx3 (epoxide hydrolase 3)

Gene set: Mouse Motor Cortex-subclass-smooth Muscle Cell
